Organism: Homo sapiens
Source: Harmonizome dataset Achilles Cell Line Gene Essentiality Profiles
Set type: cell line
Association: gene-cell line associations by sensitivity of cell line to gene knockdown
Measurement: relative cell proliferation

Increased fitness (203):
H2AC16, HABP2, BEGAIN, IFNA16, ZNF579, HERC1, ZNF239, HK3, ATP2C2, PSAT1, MGAT4C, IL6R, DUSP18, CNGA2, ATP5F1A, H2AC11, MCM3, RPS13, TIMP3, PPT2, SIRT5, CD4, LPCAT2, FLG2, IFNA8,
OGDH, RGS16, H2AC7, UCHL3, SLC27A6, CCNG1, ANP32E, NMNAT3, RPL7, ARPC4-TTLL3, PBX2, H3C4, PRDM10, HGS, GLUD1, RREB1, POLR2H, EEF1A1, NFAT5, SLC36A1, RPTOR, NEK5, SLC1A7, PPP1R3F, CDKL4,
HAS1, COQ3, TFB1M, RPL31, SULT1A1, LOC100508408, QDPR, SMG1, KARS1, PSME1, UBE2F-SCLY, ST3GAL3, ATM, NPEPPS, SPTLC1, MYC, IFNA17, ACVR1, POLR2D, SRM, LOC286297, DDX46, RPS6, WFDC5, CTAGE1,
ART5, H2AC15, ANKRD29, CSNK1A1, TERF1, KRT73, POLA2, AGAP6, SPRY4, H2AC4, LEPROT, NDUFV2, SUZ12, MXRA5, PRPH2, B3GNT4, REEP6, SMARCB1, RXFP4, AIFM3, IP6K3, AGPAT3, ULBP1, HTR2C, RPL32,
SLC17A4, SGK1, FAT2, FRAT1, CPSF3, PAPSS2, ANKRD17, DNAJC12, SLC26A11, ADAT3, WTAP, BRMS1, ARPC4, ZMIZ1, MTOR, CTR9, CBL, AGPS, KRT23, ARRB1, SLC3A2, GPR78, CPT1B, NDUFV1, CCNA2,
TOX2, IFNA4, SKI, LYN, RPS29, EPHA6, ECI2, HS6ST2, KCNJ5-AS1, FOSB, KNG1, RPSAP9, VARS1, CSGALNACT1, HK2, UBAP1, GRB2, MOS, TNIP1, ACAD9, EMX2, MS4A14, FRAS1, ATP6V1E2, AKT2,
POLM, PTGER2, HOXC13, LSM2, RPS14, RPL23A, ROCK1, FETUB, ATP6V0A4, BARHL1, GYS1, BAG4, H1-8, GUK1, PDIK1L, TFG, KRT4, LTB4R, RAB6B, ATP6V0C, PRF1, DCX, GLUD2, DDX52, LSM4,
HDAC10, STX1B, KDM4C, HHAT, PRDM7, PIR, SDHD, CLK2P1, ADGRE5, ELP1, TP53RK, CHML, MED30, PIM1, BIRC5, MBD2, KLF13, TUFT1, TRIM17, HNF1B, DPYS, H2AC25, SLC31A1, HOXA10, RIOK1,
MSC, PLXNC1, ZNF267

Decreased fitness (280):
MATN3, NAV3, KIR2DS2, SLC39A1, CRLF3, GABBR2, ANXA7, CHRNA3, SLC10A5, SLC18B1, STRN3, CYP2B6, RNF168, OR1S2, DLX3, POLDIP3, WNT9B, AP4S1, ADGRD1, SLC16A4, RBP4, ENPP3, CLEC4F, SASH3, C5,
KIR3DS1, WDR33, ESCO1, TAS2R45, CXCL11, ZNF665, ELP3, TMEM14A, OR2T4, OR2T12, FOXI1, SYT11, KIR2DL2, GRIA2, DEFB1, CHN1, HPCAL1, ZNF610, PRRG4, KLK15, F3, STX17, KIR2DL1, NKX2-5, USP30,
ATF2, GGH, ROGDI, PHPT1, MAN1A1, ZCCHC3, ZNF555, MYBL1, TAS2R50, RSPH1, OR1S1, PON2, GRINA, API5, COG2, AADAT, QRSL1, BAAT, POLL, NUB1, RET, TXNDC8, APLP1, SNTB2, NCS1,
RHPN2, SRI, TM9SF3, KIF1C, H3C11, CASP8AP2, FER, CD274, DSCAML1, DDX19B, TNFRSF19, SCUBE3, ASL, PPP3CB, AHCYL2, AOC2, CEACAM6, EIF2D, DPM1, PTPN1, CRELD1, DRP2, ABCA5, SLC14A2, SYTL2,
OR8A1, AGBL2, KIR2DS1, GIPR, TMPRSS11D, CALML4, OR56B1, PLA2R1, SEPTIN3, MFN1, LYPLA1, FGD4, CSAD, ADGRG6, FXR2, USP17L5, SGPL1, SGPP1, SLC16A14, ANK1, ATP2C1, TRIM54, OR13A1, DYRK1B, TRPV3,
OR4K17, NSD3, FBXO11, KIR3DL2, PHF6, MMP25, IL10, HBG1, GDF15, GUSBP4, PHF1, ZNF473, NFRKB, PAX4, SCN11A, GEMIN2, MBD3, FCGR1A, CNNM1, USP17L4, ATP11A, NLRP12, KCNA6, LMBR1, NPR2,
SHPRH, OR2G2, RBM47, MMP28, STX6, ATP6V1G2, ZCCHC9, GPR35, ZNF8, PDE3A, RCSD1, AP3B1, EBP, PPIH, PLOD1, NANP, JMJD6, ANXA1, SSTR2, CWF19L1, IFI30, CBR1, RNF17, PSMF1, PKD2,
LUC7L2, SLC71A2, RGR, TSHZ1, RAB31, OR3A3, SPTAN1, HLA-E, PIK3CB, PPP1R12A, C4BPB, FBXL2, RHOV, EBNA1BP2, AP1G1, DLG4, UBE2A, ELAVL2, RNASET2, ADAM17, LSM1, ADAMTSL4, CD109, COTL1, SALL1,
IL17A, PEBP1, CCNB1IP1, PFAS, ZNF696, CABP5, PTGR3, PPT2-EGFL8, CTU1, LDLRAP1, NAPSA, HMSD, ECH1, P2RY6, CRP, MAPK13, DEPP1, ENPP2, MDH1B, ACYP1, PPP1R16A, H2BC5, CLK1, CD320, MATR3,
MMP23B, PLXNA4, KIR2DS5, SYT1, SERPINB12, MS4A4A, PFN4, FAM13A, PDCD1, RPS6KC1, RFX2, ACBD3, BATF, NUDT13, INTS6, TAP2, KITLG, MAPT, EVPL, ANTXR2, ESRRA, CXCL1, MOB3A, EGR3, H2AZ1,
TMED6, SERPINA4, GUCY1A2, PAPPA, DLX1, ME2, USP1, PNLIPRP1, TRPC3, KIR3DX1, ESM1, SDR16C5, PAFAH1B1, POFUT1, QRFPR, SCN5A, RAB11FIP4, ENPP5, CSNK1G3, VIM, JUNB, RNF112, TNFRSF14, NUP160, PRKCI,
ADAMTS10, GFUS, ELAC1, OR2B2, PRKG2

Gene list: PANC1005
disease: adenocarcinoma; same patient as PL45 (Cell Line Ontology, CLO_0008380)
